microRNA set: histone H3K9 acetyltransferase activity (GO:0043992)
Species: Homo sapiens
Database: miEAA, GO Annotations indirect mature

microRNAs (8):
- hsa-miR-1-3p
- hsa-miR-124-3p
- hsa-miR-17-5p
- hsa-miR-183-5p
- hsa-miR-19b-3p
- hsa-miR-331-3p
- hsa-miR-615-3p
- hsa-miR-92a-3p
